Organism: Xenopus laevis
Source: Alliance of Genome Resources disease annotations
Evidence codes: IEA electronic annotation

Associated genes (6):
- col21a1.L (collagen, type XXI, alpha 1 L homeolog): implicated via orthology, IEA based on COL21A1 (Hsa)
- col21a1.S (collagen, type XXI, alpha 1 S homeolog): implicated via orthology, IEA based on COL21A1 (Hsa)
- gdi1.L (GDP dissociation inhibitor 1 L homeolog): implicated via orthology, IEA based on GDI1 (Hsa)
- gdi1.S (GDP dissociation inhibitor 1 S homeolog): implicated via orthology, IEA based on GDI1 (Hsa)
- tph2.L (tryptophan hydroxylase 2 L homeolog): implicated via orthology, IEA based on TPH2 (Hsa)
- tph2.S (tryptophan hydroxylase 2 S homeolog): implicated via orthology, IEA based on TPH2 (Hsa)

Further genes annotated to more specific terms (227):
ndel1.S, bcl11a.L, foxp2.S, bche.L, per2.L, ace.L, shank3.L, fgf1.L, mthfr.S, ngf.S, b3gat2.S, ngf.L, htr2a.L, tnfrsf11b.S, arhgef10.S, il10.L, glul.S, mbd2.L, gad1.S, hnmt.L, tnf.L, rtn4r.S, bche.S, app.L, impa2.L,
hmox1.S, paics.L, cacna1i.L, pax6.S, bcl11a.S, opa1.S, avp.L, egf.L, opa1.L, haao.L, ncdn.S, cnr1.S, tbp.L, paics.2.L, ctnnd2.L, app.S, chrna7.S, cnp.L, vwf.L, b3gat2.L, drd4.S, bdnf.S, ntrk1.L, med15.L, arpc1b.S,
ppp3cb.S, syn2.L, gad1.2.S, arpc1a.S, dao.L, creb1.S, avp.S, cacna1i.S, itga8.S, ppp1r9b.L, gsk3b.L, ntrk1.S, oprm1.S, impa2.S, slc1a1.S, ncam1.L, dtnbp1.S, mbnl1.S, shank3.S, cldn5.L, rbm12.L, slc25a27.L, gad2.L, mecp2.L, map2.S,
atf2.S, pllp.S, cntnap2.S, atf2.L, mecp2.S, arpc1a.L, lrp8.L, arhgap18.L, hps4.L, trpv3.L, arpc1b.L, il10.S, ppp1r1b.S, apoa4.L, comt.S, foxp2.L, l1cam.S, trpv3.S, hnmt.S, pllp.L, gstm1.S, med15.S, slc18a1.S, gria4.L, tnfrsf11b.L,
igf1.L, ppp3cb.L, cyfip1.L, dnmt1.L, ntrk2.S, snca.S, chrm2.L, pomc.S, ppp3ca.S, foxp1.S, hspa1a.L, mbnl1.L, chrna7.L, paics.S, tbp.S, comt.L, itga8.L, brd1.L, prodh.L, ncstn.L, gsk3b.S, grm5.L, atn1.L, gdnf.L, lrp8.S,
egfr.S, cabp1.L, ppp3cc.S, cldn5.S, ufd1.S, rps6ka1.L, setdb1.L, ntrk2.L, oprm1.L, pak1.L, foxp1.L, hmox1.L, gdnf.S, fyn.L, ppp1r9b.S, kif5c.L, ank3.L, slc18a1.L, notch4.S, akt1.L, slc1a2.L, ppp3ca.L, ache.L, pomc.L, brd1.S,
elk1.S, tph1.L, map2.L, bchel.S, fez1.L, grm5.S, egfr.L, nrxn1.S, glul.L, rtn4r.L, drd4.L, grin2b.L, htr2c.L, reln.L, setdb1.S, hspa1a.S, ndel1.L, grin2a.L, ufd1.L, kmo.L, akt1.S, htr2a.S, fyn.S, bdnf.L, actr3.S,
fzd3.S, pafah1b1.L, mthfr.L, fez1.S, ache.S, igf1.S, ppp3cc.L, dtnbp1.L, nrxn1.L, grik1.L, bchel.L, ncstn.S, cabp1.S, drd2.S, fgf1.S, syn2.S, fzd3.L, cnp.S, slc1a1.L, htr2c.S, cyfip1.S, dnmt1.S, grin2a.S, pax6.L, hspa1l.S,
gad1.2.L, creb1.L, elk1.L, gad1.L, grm8l.S, pafah1b1.S, ank3.S, comt.2.S, grin2d.S, apoa4.S, chrm2.S, kif5c.S, arhgef10.L, slc1a2.S, grin2d.L, ankk1.L, snca.L, mbd2.S, ncam1.S, drd2.L, gria4.S, actr3.L, cntnap2.L, tnf.S, cnr1.L,
atn1.S, pak1.S

Disease: psychotic disorder
A cognitive disorder that involves abnormal thinking and perceptions resulting in a disconnection with reality.
Identifier: DOID:2468
Synonyms: brief reactive psychoses; brief reactive psychosis; psychoses; psychosis; psychotic disorders
Parent terms: is a cognitive disorder; is a Schizophrenia Spectrum and Other Psychotic Disorders
Child terms with annotated genes: X-linked intellectual disability-psychosis-macroorchidism syndrome (2); schizophrenia (206); substance-induced psychosis (34)
